holoprosencephaly 12
Mus musculus, Alliance of Genome Resources disease annotations

A holoprosencephaly that is characterized by abnormal separation of the embryonic forebrain resulting in dysmorphic facial features and often, but not always, impaired neurologic development and that has material basis in heterozygous mutation in the CNOT1 gene on chromosome 16q21.

Identifier: DOID:0081398
Synonyms: holoprosencephaly 12, with or without pancreatic agenesis; HPE12
Parent terms: is a autosomal dominant disease; is a holoprosencephaly
Evidence codes: IEA electronic annotation

Associated genes (1):
- Cnot1 (CCR4-NOT transcription complex, subunit 1): implicated via orthology, IEA based on CNOT1 (Hsa)
